# Inflammatory dermatosis

Organism: Homo sapiens
Source: Enrichr library DisGeNET
Set type: genes associated with a disease
Resource: https://www.disgenet.org

Genes (162):
ADA, AHR, AKR1C3, ALOX5, ANXA6, AP2A1, APRT, BCL11B, CAMP, CASP14, CAT, CCL11, CCL2, CCL26, CCL27, CCL3, CCR10, CCR3, CD160, CD19, CD274, CD40, CD40LG, CD74, CTLA4,
CX3CR1, CXCL1, CXCL10, CXCL11, CXCL17, CXCL8, CXCL9, CXCR2, CXCR3, CXCR4, DDC, DEFB1, DEFB4A, DEFB4B, DLX3, EDN1, EGF, EGFR, ERVW-1, F2RL1, FDFT1, FGF7, FLG, FLT3, FLT4,
FN1, FOXP3, GCH1, GRN, HDAC3, HMOX1, HPGDS, HPSE, ICAM1, IFIH1, IFNA1, IFNA13, IFNG, IKBKG, IL10, IL13, IL15, IL15RA, IL16, IL17A, IL17C, IL17D, IL18, IL1A, IL1B,
IL1R1, IL1RN, IL2, IL21R, IL22, IL23A, IL24, IL27, IL2RA, IL31, IL33, IL36RN, IL4, IL5, IL6, IRAK1, ISG20, ITGAE, ITGAM, ITGAX, ITGB2, KLK8, KRT10, LEP, LGALS9,
LPIN2, LTBR, MAPK3, MIF, MIR146A, MIR155, MIR21, MIR26B, MIR31, MMP9, MYDGF, NFKB1, NLRP3, NR0B2, OSM, PAEP, PBK, PCLAF, PLG, PPARA, PPARD, PREP, PSTPIP1, PTGDS, PTGS2,
PTPN22, PTPN6, RABGEF1, RIPK1, S100A7, S100A9, SCART1, SOD3, SPP2, STAT5A, STAT5B, STAT6, STK10, TAM, TBPL1, TFAP2A, TGFB1, THBD, THBS1, TLR2, TLR7, TNF, TNFRSF1A, TNFSF14, TNFSF15,
TP53, TRAF3IP2, TRIM21, TRPA1, TSC22D3, TSLP, TYK2, TYRP1, UBASH3B, VCAM1, VEGFC, WDTC1
